Organism: Candida albicans SC5314
Source: Candida Genome Database phenotype annotations

Genes whose perturbation gives this phenotype (2):
- NIK1 (Nik1p): null, homozygous diploid, classical genetics PMID:11270409
- TUB2 (beta-1 tubulin): null, heterozygous diploid, competitive growth PMID:17604452

Phenotype: resistance to chemicals: normal (benomyl)
Parent terms: is a resistance to chemicals: normal
